Disease: gastrinoma
Species: Saccharomyces cerevisiae S288C
Database: Alliance of Genome Resources disease annotations
Description: A neuroendocrine tumor that results in an overproduction of gastric acid.
Identifier: DOID:5577
Synonyms: gastrin cell tumour; Gastrinomas; Gastrin Producing Tumor; Gastrin-Producing Tumors; gastrin secreting tumor; malignant gastrinoma
Parent terms: is a neuroendocrine tumor; is a pancreatic endocrine carcinoma
Evidence codes: IEA electronic annotation

Associated genes (3):
- MGT1 (methylated-DNA--protein-cysteine methyltransferase): implicated via orthology, IEA based on MGMT (Hsa)
- VPS73 (putative sugar transporter): marker via orthology, IEA based on SLC2A2 (Hsa)
- VVS1 (Vvs1p): marker via orthology, IEA based on SLC2A2 (Hsa)
